Organism: Homo sapiens
Source: Harmonizome dataset NURSA Protein-Protein Interactions
Set type: interacting protein
Association: protein-protein associations by co-occurrence of proteins in complexes recovered using IP-MS
Measurement: protein complex by immuno-precipitation followed by mass spectrometry

Genes (7):
KIF21A, SNX25, ATM, TUBB2B, AASDH, SGCZ, ZNF728

Set: TPD52L2
tumor protein D52-like 2. This gene encodes a member of the tumor protein D52-like family. These proteins are characterized by an N-terminal coiled-coil motif that is used to form homo- and heteromeric complexes with other tumor protein D52-like proteins. Expression of this gene may be a marker for breast cancer and acute lymphoblastic leukemia. Alternatively spliced transcript variants encoding multiple isoforms have been observed for this gene, and a pseudogene of this gene is located on the long arm of chromosome 12. [provided by RefSeq, Aug 2011] (NCBI Entrez Gene Database, 7165)
Link: http://www.ncbi.nlm.nih.gov/gene/7165
